# Blood expression cluster 46: Basophils - Proteolysis

Organism: Homo sapiens
Source: Human Protein Atlas

Genes (156):
OSGIN2, CLINT1, PRH1-PRR4, ALS2, SFR1, TCN1, HIPK2, MS4A2, TRIM49D1, NTRK1, CCNA1, NAV2, DPH7, CASK, TCEANC, HPGDS, JAK2, CABP5, RNF180, NAV1, C1orf105, CACNG8, SLC12A8, UGT2B28, ATL1,
DENND2C, ZNF638, CYP11A1, CCDC126, KDM5B, C14orf93, ITGB8, NPW, DSG3, SCGB3A2, ZBTB9, ANKRD28, ZNF723, HTR1F, CDRT4, KRT18, CNRIP1, POU5F1B, SV2C, INPP5A, CPA3, BMP6, PMM2, C21orf58, SLC45A3,
OR6K3, NLK, EFCAB5, ACYP2, INTS12, PGPEP1L, SPATA21, NAALADL1, TPSB2, PRSS21, CD200R1L, THSD7A, CCNP, ENSG00000258465, SNCAIP, TPSD1, IL17B, ARL5A, SLC26A5, ENSG00000268361, SEMA3C, ALAS1, ALDH8A1, ANTXRL, AK7,
GCSAML, REXO5, GATA2, LUM, TRIM49D2, RLBP1, SENP7, RHEX, IFT70B, TRIM51, MS4A4E, HDC, PRSS3, MFSD6, OSBPL1A, OOSP2, MID1, FAM89A, TFR2, CD200R1, CELA2B, ZCWPW2, TRMT112, L2HGDH, PTGER3,
TEX101, SIAH2, MS4A3, HRH4, EME1, FMN1, SHB, FAH, KRABD2, HGF, KRT81, UGT2B11, FCER1A, AKAP12, CTNNA2, TRPM6, FABP7, SKP2, NDUFC1, ENPP3, SPINK4, OR14L1, EPAS1, GKAP1, CYP7B1,
TIMM22, TMEM187, MEIS2, OR2A4, CA8, ATF7-NPFF, ZC3HAV1L, ACSS3, TRIM64B, DHRS9, IL4, SPMIP5, FRYL, IPO8, TPSAB1, NRIP3, LOC128125822, CAV2, CLGN, NLRP3, AKAP17A, FGFR2, ENSG00000285446, C8orf44-SGK3, SIRT4,
GRB10, ENTPD5, KLF5, DCN, CACNA1D, ELF1
